MP:0000565 oligodactyly
Mus musculus, Enrichr library MGI Mammalian Phenotype 2017

Set type: genes associated with a phenotype

Genes (46):
- Afm (afamin)
- Bphl (biphenyl hydrolase like)
- Cap2 (cyclase associated actin cytoskeleton regulatory protein 2)
- Col1a1 (collagen, type I, alpha 1)
- Crebbp (CREB binding protein)
- Cyp26b1 (cytochrome P450, family 26, subfamily b, polypeptide 1)
- F2rl1 (F2R like trypsin receptor 1)
- Fbxw4 (F-box and WD-40 domain protein 4)
- Fgfr1 (fibroblast growth factor receptor 1)
- Fmn1 (formin 1)
- Frem2 (Fras1 related extracellular matrix protein 2)
- Gas1 (growth arrest specific 1)
- Grem1 (gremlin 1, DAN family BMP antagonist)
- Hhat (hedgehog acyltransferase)
- Hoxa13 (homeobox A13)
- Hoxd12 (homeobox D12)
- Ift140 (intraflagellar transport 140)
- Lmbr1 (limb region 1)
- Lrp4 (low density lipoprotein receptor-related protein 4)
- Lrp6 (low density lipoprotein receptor-related protein 6)
- Nabp2 (nucleic acid binding protein 2)
- Ncoa6 (nuclear receptor coactivator 6)
- Ntf5 (neurotrophin 5)
- Nubp1 (nucleotide binding protein 1)
- Oplah (5-oxoprolinase (ATP-hydrolysing))
- Pcsk1 (proprotein convertase subtilisin/kexin type 1)
- Pitx1 (paired-like homeodomain transcription factor 1)
- Pla2g10 (phospholipase A2, group X)
- Porcn (porcupine O-acyltransferase)
- Prdm1 (PR domain containing 1, with ZNF domain)
- Rest (RE1-silencing transcription factor)
- Rfng (RFNG O-fucosylpeptide 3-beta-N-acetylglucosaminyltransferase)
- Rpl38 (ribosomal protein L38)
- Rspo2 (R-spondin 2)
- Rwdd3 (RWD domain containing 3)
- Sall1 (spalt like transcription factor 1)
- Satb1 (special AT-rich sequence binding protein 1)
- Shh (sonic hedgehog signaling molecule)
- Smoc1 (SPARC related modular calcium binding 1)
- Snrnp200 (small nuclear ribonucleoprotein 200 (U5))
- Sp6 (trans-acting transcription factor 6)
- Tbx3 (T-box 3)
- Tcf7l1 (transcription factor 7 like 1 (T cell specific, HMG box))
- Usp12 (ubiquitin specific peptidase 12)
- Wsb2 (WD repeat and SOCS box-containing 2)
- Zbtb16 (zinc finger and BTB domain containing 16)
